Organism: Homo sapiens
Source: KEA3, STRING.bind library
Content: physical partners from STRING

Interacting proteins (8):
- TSC22D3 (TSC22 domain family member 3)
- TSC22D2 (TSC22 domain family member 2)
- PRKACB (protein kinase cAMP-activated catalytic subunit beta)
- PRKACG (protein kinase cAMP-activated catalytic subunit gamma)
- TSC22D1 (TSC22 domain family member 1)
- PRKX (protein kinase cAMP-dependent X-linked catalytic subunit)
- PRKACA (protein kinase cAMP-activated catalytic subunit alpha)
- TSC22D4 (TSC22 domain family member 4)

Kinase: STK32C (serine/threonine kinase 32C)
